Clathrin complex (CLATH)
Drosophila melanogaster, FlyBase gene groups

Identifier: FBgg0000123
Parent terms: subgroup of Intracellular transport coat, scaffold and adaptor proteins (ITCSAP)

Members (2):
- Chc (Clathrin heavy chain)
- Clc (Clathrin light chain)
